GTF2IRD2 (GTF2I repeat domain containing 2)
Homo sapiens, ChEA3, Enrichr query co-occurrence library

Content: the 300 genes that most often appear with the factor in gene lists submitted for enrichment analysis

Co-occurring genes (299):
GTF2IRD2B, HHAT, HOOK2, NCOA3, TXNIP, PDPK1, BHLHE40, PXDN, KLHL24, EGR1, PRKCSH, DDR2, ITM2C, CHD6, DLEC1, NFIA, LRIG1, CELSR1, CREBRF, GDF15, PIGU, CTDSP2, COLEC11, CCNG2, POLR1G,
PDE4DIP, CDKN1A, CIRBP, SMIM29, BCL6, GTF2I, FBXO32, DDIT4, NDRG1, FOSL2, PNRC1, SGK1, PHLDA1, MXI1, PRNP, NRP1, MTSS1, CALCOCO1, KLF9, PTP4A3, SULF2, ZBTB20, GADD45B, THBS1, FOS,
AHNAK, HECA, MELTF, KMT2C, PKN1, ZFHX3, BTG2, FGFR1, PIK3IP1, KLF4, IFIT2, BAZ2B, TNS3, ARID5B, SMAD7, FLNB, RHOB, ZMYND8, HMOX1, FZD9, AURKB, TNS1, YPEL2, TP53INP1, ABCA1,
RUNX1, SSBP2, JUN, DPYSL2, MRTFA, NFAT5, ATF3, KLF3, ARRDC3, SYNPO, GSN, HOOK1, KDM6B, SLC38A2, MXD4, ATXN1, SH3PXD2A, BCL2L11, DUSP12, CD44, VSIG2, CHD2, TCP11L2, HBP1, SOAT2,
PIK3R1, VEGFA, FRMD4A, CXCL10, JUNB, HOOK3, GNPDA1, NFKBIZ, ID2, ZFP36L1, PMEPA1, EFNA2, SERPINB8, ID1, DHRS3, ITPR2, CCND2, IRS2, CITED2, DNPEP, SGK3, TGFBR2, SKIL, TNRC18, CCND1,
TSC22D3, PRKCE, IL6ST, DST, PLPP3, ST3GAL1, SATB1, SEMA3C, SMAD3, GBP2, MAFB, KLF2, FKBP5, TGFBI, KCNMA1, NEURL1, ADD3, NR3C1, BMPR2, BMF, CEBPB, GNAS, NFIX, SOX4, ENC1,
LIMA1, ZFP36L2, NEAT1, FANCA, ARL4C, CADPS2, PLK2, PCMTD1, PPP1R9A, DUSP4, GRB10, WSB1, TGFBR3, NUPR1, IRF2BP2, BTG1, ZBTB4, PTPRM, SP100, BACH2, YPEL3, MTUS1, FEM1C, NABP1, TRAF3,
ASNS, SMARCA2, DAPK1, ZC3H6, CUX1, ITPR1, MLF2, SELENOP, DUSP5, PDGFA, ICAM1, ANKRD12, IGF1R, NAPSA, FOXO3, DUSP6, TFPI, NR2F2, PXMP2, PGAP3, PDE4D, SVIL, TCF7L2, SORBS2, RETREG1,
IER3, CXXC5, CXCR4, NCF1, FRMD4B, MAST4, TRIB1, TET2, ELOVL6, MNT, VDR, KAT2B, VLDLR, CD9, POPDC1, PITRM1, RPS6KA2, SCARB2, INSIG1, ETS1, C1D, MBNL2, IQGAP2, TIMP2, PBX1,
PREX1, PDGFC, ANK2, ERRFI1, ACTB, UTRN, TNFAIP3, IFRD1, EPAS1, PRSS23, SYNE1, OSER1, KLF6, TPCN1, LAMA5, SOCS3, SLC7A11, FOXP1, ABTB1, ANK1, MT2A, TSC22D1, NR4A1, JARID2, HNRNPU,
LPAR1, ST3GAL5, CAV1, INPP4B, PCDHB16, PLEC, CHEK2, PPP1R15A, SRGAP3, SOCS2, SQSTM1, H2AC6, LGALS3, MYC, GATD3, BRWD1, CUEDC1, IGFBP4, AGAP1, NFE2L2, NFKB1, LOXL2, CHD7, MRPS7, BRD2,
GSE1, CTSB, EPRS1, IER5L, MAML3, NFIB, SLC6A9, CLIP2, HMGB1, NRIP1, YPEL5, GPR155, S1PR1, HSPG2, SRGAP1, SLC1A4, TNRC6B, ABCC5, PLPPR3, RABGAP1L, ATF6, PNPLA7, ATP9A, MBNL1
